Organism: Xenopus tropicalis
Source: Gene Ontology annotations
Aspect: biological process
Evidence codes: IBA biological aspect of ancestor

Genes annotated directly: involved in, IBA (8):
- tnfrsf21 (tumor necrosis factor receptor superfamily member 21)
- aatk (apoptosis-associated tyrosine kinase)
- map3k5 (mitogen-activated protein kinase kinase kinase 5)
- cdk5 (cyclin-dependent kinase 5)
- lonrf2 (LON peptidase N-terminal domain and ring finger 2)
- LOC101732341 (protein FAM162A)
- diablo (diablo, IAP-binding mitochondrial protein)
- fam162a (family with sequence similarity 162 member A)

Further genes annotated to more specific terms (2):
fas tnfrsf10b

GO term: neuron apoptotic process
Any apoptotic process in a neuron, the basic cellular unit of nervous tissue. Each neuron consists of a body, an axon, and dendrites. Their purpose is to receive, conduct, and transmit impulses in the nervous system.
Identifier: GO:0051402
Synonyms: apoptosis of neuronal cells; apoptosis of neurons; neuron programmed cell death by apoptosis; neuronal cell apoptosis; neuronal cell programmed cell death by apoptosis; programmed cell death of neuronal cells by apoptosis
Parent terms: is a apoptotic process
Child terms with annotated genes: motor neuron apoptotic process (2)
